# LINC01214

Organism: Homo sapiens
Source: Enrichr library lncHUB lncRNA Co-Expression
Set type: genes whose expression correlates most with the named gene across public RNA-seq samples
Resource: https://amp.pharm.mssm.edu/lnchub/

Genes (100):
RNF222, NIPAL4, SPRR2A, IL36RN, SBSN, LIPN, PGLYRP3, DEFB103B, S100A7A, ASPRV1, LYNX1, FAM25A, SPRR2G, GSDMA, LCE3C, DSC1, GJB6, LCE3D, PSORS1C1, NOD2, SPRR1B, KRT6C, GJB2, IL38, DSG1,
PNLIPRP3, TUBA4A, S100A7, THEM5, RAET1E, DMKN, KRT74, KPRP, CLDN17, SULT2B1, TGM5, SDR9C7, RNASE7, LCE3A, S100A12, CEACAM19, PLA2G4E, SACK1G, TGM1, CDA, SPRR5, LCE3E, LCE3B, PGLYRP4, SLURP1,
KRT80, NEU2, TMEM40, SFN, FAM25C, CYSRT1, LYPD5, DEFB103A, KLK9, KRT73, ACER1, EPGN, KLC3, ALOX12B, SPRR2D, WFDC12, SPRR2B, KRT72, CNFN, SPRR2E, IVL, CERS3, TRPV3, RHOD, CLTB,
KRT16, ALOXE3, KRT6B, DEFB4B, CDSN, KLK8, CSTA, DEFB4A, CRCT1, SPRR1A, RDH12, KCNK7, KRTDAP, S100A7P3, LGALS7B, LGALS7, HSPB3, BPIFC, LGALSL, CIMAP2, KRT75, FAM25G, LIPK, KRT3, SPINK7
